Organism: Xenopus laevis
Source: Gene Ontology annotations
Aspect: molecular function
Evidence codes: IEA electronic annotation

Genes annotated directly (2):
- pik3r1.S (phosphoinositide-3-kinase regulatory subunit 1 S homeolog): enables, IEA
- pik3r1.L (phosphoinositide-3-kinase regulatory subunit 1 L homeolog): enables, IEA

Further genes annotated to more specific terms (82):
- stk11.L
- ccna2.S (cyclin A2 S homeolog)
- grm5.S (glutamate receptor, metabotropic 5 S homeolog)
- apc.L (adenomatous polyposis coli L homeolog)
- pkia.S
- ccnb1.2.S (cyclin B1 gene 2 S homeolog)
- alkal1.L (fALK and LTK ligand 1 L homeolog)
- ccnb1.2.L (cyclin B1 gene 2 L homeolog)
- atad3a.S (ATPase family, AAA domain containing 3A S homeolog)
- ccnb3.S (cyclin B3 S homeolog)
- cdk5r1l.S
- prkar1b.S
- pik3r6.L (phosphoinositide-3-kinase regulatory subunit 6 L homeolog)
- csnk2b.S
- nbn.L (nibrin L homeolog)
- tab1.S
- cdk5r1.L
- ccnq.S (cyclin Q S homeolog)
- alkal2.L (ALK and LTK ligand 2 L homeolog)
- hexim1.S (hexamethylene bis-acetamide inducible 1 S homeolog)
- pkib.L
- ccnt1.S (cyclin T1 S homeolog)
- cdk5r1.S
- prkar2b.S
- ccnb2.L (cyclin B2 L homeolog)
- ccnb1.L (cyclin B1 L homeolog)
- pkig.L
- ccnd2.L (cyclin D2 L homeolog)
- strada.L
- cks1b.L
- cdk5r2.L
- ccna2.L (cyclin A2 L homeolog)
- ccnl1.S (cyclin L1 S homeolog)
- camk2n2.S
- atad3a.L (ATPase family, AAA domain containing 3A L homeolog)
- cks2.S
- ccnt2.S (cyclin T2 S homeolog)
- ccnb3.L (cyclin B3 L homeolog)
- ccnc.L (cyclin C L homeolog)
- ccnl1.L (cyclin L1 L homeolog)
- mnat1.L
- ccnb2.S (cyclin B2 S homeolog)
- strada.S
- ccnh.L (cyclin H L homeolog)
- cdk5r2.S
- prkar2a.S
- prkar1a.S
- ccnk.S (cyclin K S homeolog)
- cdkn1b.S
- cdk5r1l.L
- ccnb1.S (cyclin B1 S homeolog)
- cdkn1a.S
- nek9.L
- rad50.S (RAD50 homolog, double strand break repair protein S homeolog)
- ccnd2.S (cyclin D2 S homeolog)
- alkal2.S (ALK and LTK ligand 2 S homeolog)
- tab1.L
- ccnl2.S (cyclin L2 S homeolog)
- ccnl2.L (cyclin L2 L homeolog)
- rad50.L (RAD50 homolog, double strand break repair protein L homeolog)
- cdknx.L
- cks1b.S
- prkar2a.L
- stradb.L
- prkar1a.L
- ccnt2.L (cyclin T2 L homeolog)
- prkar2b.L
- inka1.S
- hexim1.L (hexamethylene bis-acetamide inducible 1 L homeolog)
- pik3r5.L (phosphoinositide-3-kinase regulatory subunit 5 L homeolog)
- inka2.L
- cks2.L
- prkar1b.L
- stk11.S
- ccnk.L (cyclin K L homeolog)
- pkig.S
- gckr.L
- cdkn1a.L
- pik3r5.S (phosphoinositide-3-kinase regulatory subunit 5 S homeolog)
- topbp1.L (DNA topoisomerase II binding protein 1 L homeolog)
- inka1.L
- ccnt1.L (cyclin T1 L homeolog)

GO term: kinase regulator activity
Modulates the activity of a kinase, an enzyme which catalyzes of the transfer of a phosphate group, usually from ATP, to a substrate molecule.
Identifier: GO:0019207
Parent terms: is a enzyme regulator activity
Child terms with annotated genes: kinase activator activity (23); kinase inhibitor activity (17); protein kinase regulator activity (76); phosphatidylinositol 3-kinase regulator activity (1); 1-phosphatidylinositol-3-kinase regulator activity (3)
